Organism: Mus musculus
Source: miEAA, miRTarBase mature

microRNAs (1):
mmu-miR-223-3p

microRNA set: Gpbp1
